Disease: ovarian endometrial cancer
Species: Mus musculus
Database: Alliance of Genome Resources disease annotations
Description: An ovary epithelial cancer that has material basis in the endometrium and is located in the ovary.
Identifier: DOID:6212
Synonyms: endometrioid neoplasm of ovary; malignant ovarian endometrioid tumor; ovarian endometrioid neoplasm
Parent terms: is a ovary epithelial cancer; is a female reproductive endometrioid cancer
Evidence codes: IEA electronic annotation

Associated genes (1):
- Arhgef10l (Rho guanine nucleotide exchange factor 10-like): implicated via orthology, IEA based on ARHGEF10L (Hsa)
